Organism: Caenorhabditis elegans
Source: Alliance of Genome Resources disease annotations
Evidence codes: IEA electronic annotation

Associated genes (1):
- gly-4 (Glycosyltransferase 2-like domain-containing protein;Polypeptide N-acetylgalactosaminyltransferase 4): implicated via orthology, IEA based on GALNT2 (Hsa)

Disease: congenital disorder of glycosylation type IIt
A congenital disorder of glycosylation type II that is characterized by global developmental delay, poor overall growth, severely impaired intellectual development with absent language, and behavioral abnormalities and that has material basis in homozygous mutation in the GALNT2 gene on chromosome 1q41.
Identifier: DOID:0051049
Synonyms: CDG2T; CDG IIt; CDGIIt
Parent terms: is a congenital disorder of glycosylation type II; is a autosomal recessive disease
